Organism: Schizosaccharomyces pombe
Source: Gene Ontology annotations
Aspect: molecular function
Evidence codes: IDA direct assay; IEA electronic annotation

Genes annotated directly (2):
- aps1 (diadenosine 5',5'''-p1,p6-hexaphosphate hydrolase Aps1): enables, IDA PMID:19462967; IEA
- siw14 (inositol pyrophosphatase Siw14): enables, IEA

Further genes annotated to more specific terms (1):
asp1

GO term: diphosphoinositol-polyphosphate diphosphatase activity
Catalysis of the reaction: diphospho-1D-myo-inositol polyphosphate + H2O = 1D-myo-inositol polyphosphate + phosphate.
Identifier: GO:0008486
Synonyms: diphospho-myo-inositol-polyphosphate diphosphohydrolase activity; diphosphoinositol polyphosphate phosphohydrolase activity; diphosphoinositol-polyphosphate phosphohydrolase activity
Parent terms: is a pyrophosphatase activity
Child terms with annotated genes: inositol diphosphate tetrakisphosphate diphosphatase activity (1); inositol bisdiphosphate tetrakisphosphate diphosphatase activity (3); inositol diphosphate pentakisphosphate diphosphatase activity (3)
